GO term: mitochondrial inner membrane peptidase complex
Species: Macaca mulatta
Database: Gene Ontology annotations
Description: Protease complex of the mitochondrial inner membrane, consisting of at least two subunits, involved in processing of both nuclear- and mitochondrially-encoded proteins targeted to the intermembrane space.
Identifier: GO:0042720
Synonyms: mitochondrion inner membrane peptidase complex
Parent terms: is a inner mitochondrial membrane protein complex; is a serine-type endopeptidase complex
Aspect: cellular component
Evidence codes: IBA biological aspect of ancestor; IEA electronic annotation

Genes annotated directly (2):
- IMMP1L (inner mitochondrial membrane peptidase subunit 1): part of, IBA
- IMMP2L (inner mitochondrial membrane peptidase subunit 2): part of, IBA; IEA
